# negative regulation of bipolar cell growth

Organism: Schizosaccharomyces pombe
Source: Gene Ontology annotations
Aspect: biological process
Evidence codes: IMP mutant phenotype

Any process that stops, prevents, or reduces the frequency, rate or extent of bipolar cell growth, polarized growth from both ends of a cell.

Genes annotated directly (1):
- dma1 (mitotic spindle checkpoint ubiquitin ligase Dma1): involved in, IMP (happens during mitotic S phase) PMID:36138017

Identifier: GO:0051517
Synonyms: down regulation of bipolar cell growth; down-regulation of bipolar cell growth; downregulation of bipolar cell growth
Parent terms: is a negative regulation of unidimensional cell growth; is a regulation of bipolar cell growth
Regulates: negatively regulates bipolar cell growth
